# NDNL2

Organism: Homo sapiens
Source: miEAA, NPInter mature

microRNAs (32):
- hsa-miR-3119
- hsa-miR-548o-3p
- hsa-miR-4275
- hsa-miR-548f-3p
- hsa-miR-3140-3p
- hsa-miR-548u
- hsa-miR-1323
- hsa-miR-449c-3p
- hsa-miR-563
- hsa-miR-548x-3p
- hsa-miR-548d-3p
- hsa-miR-126-3p
- hsa-miR-3143
- hsa-miR-34b-3p
- hsa-miR-3163
- hsa-miR-154-3p
- hsa-miR-541-3p
- hsa-miR-25-3p
- hsa-miR-369-3p
- hsa-miR-548a-3p
- hsa-miR-2053
- hsa-miR-1258
- hsa-miR-380-3p
- hsa-miR-769-3p
- hsa-miR-548e-3p
- hsa-miR-3201
- hsa-miR-944
- hsa-miR-374b-3p
- hsa-miR-590-3p
- hsa-miR-302c-3p
- hsa-miR-340-3p
- hsa-miR-1185-5p
